Organism: Canis lupus familiaris
Source: Gene Ontology annotations
Aspect: molecular function
Evidence codes: IBA biological aspect of ancestor; IEA electronic annotation

Genes annotated directly (2):
- LALBA (lactalbumin alpha): enables, IBA; IEA
- LOC119868914 (uncharacterized LOC119868914): enables, IBA; IEA

Genes annotated directly: enables, IEA; IBA (7):
LOC480492, LYG1, LYG2, LYZF2, P81708, P81709, SPACA5

Genes annotated directly: enables, IEA (5):
A0A8I3PRP0, SPACA3, LOC487083, LYZL4, A0A8I3P6E3

GO term: lysozyme activity
Catalysis of the hydrolysis of the beta-(1->4) linkages between N-acetylmuramic acid and N-acetyl-D-glucosamine residues in a peptidoglycan.
Identifier: GO:0003796
Synonyms: 1,4-N-acetylmuramidase activity; mucopeptide glucohydrolase activity; mucopeptide N-acetylmuramoylhydrolase activity; muramidase activity; N,O-diacetylmuramidase activity
Parent terms: is a hydrolase activity, hydrolyzing O-glycosyl compounds; is a peptidoglycan muralytic activity
